Compound: PMID27998201-Compound-5
Species: Homo sapiens
Database: DGIdb

Targets (5):
- CTSB (cathepsin B): TTD
- CTSF (cathepsin F): TTD
- CTSK (cathepsin K): TTD
- CTSL (cathepsin L): TTD
- CTSS (cathepsin S): TTD
